cellular response to rapamycin
Rattus norvegicus, Gene Ontology annotations

Any process that results in a change in state or activity of a cell (in terms of movement, secretion, enzyme production, gene expression, etc.) as a result of a rapamycin stimulus.

Identifier: GO:0072752
Parent terms: is a cellular response to ether; is a cellular response to alcohol; is a response to rapamycin; is a cellular response to ketone; is a cellular response to nitrogen compound
Aspect: biological process
Evidence codes: IDA direct assay; IEA electronic annotation; IEP expression pattern; IMP mutant phenotype; ISO sequence orthology; ISS sequence or structural similarity

Genes annotated directly (7):
- Arpc2 (actin related protein 2/3 complex, subunit 2): involved in, IDA PMID:11598004
- Golph3 (golgi phosphoprotein 3): involved in, ISS; ISO
- Grk2 (G protein-coupled receptor kinase 2): involved in, IEP PMID:26228571
- Hnf1a (HNF1 homeobox A): involved in, IMP PMID:21874357
- Hnrnpk (heterogeneous nuclear ribonucleoprotein K): involved in, IEP PMID:24108520
- Larp1 (La ribonucleoprotein 1, translational regulator): involved in, IEA; ISO
- Nanog (Nanog homeobox): involved in, IEP PMID:24296616
